# secondary hyperparathyroidism of renal origin

Organism: Rattus norvegicus
Source: Rat Genome Database disease ontology annotations
Evidence codes: IEP expression pattern

Genes annotated directly (1):
- Ptger2 (prostaglandin E receptor 2): treatment, IEP PMID:29982796

Identifier: DOID:12465
Synonyms: hyperparathyroidism due to renal insufficiency
Parent terms: is a secondary hyperparathyroidism; is a kidney disease
